Organism: Mus musculus
Source: miEAA, GO Annotations indirect mature

microRNAs (9):
- mmu-miR-1a-3p
- mmu-miR-222-3p
- mmu-let-7b-5p
- mmu-miR-181a-5p
- mmu-miR-425-5p
- mmu-miR-19b-3p
- mmu-miR-206-3p
- mmu-miR-7b-5p
- mmu-miR-324-3p

microRNA set: glutathione transmembrane transporter activity (GO:0034634)
